Organism: Homo sapiens
Source: Gene Ontology annotations
Aspect: biological process
Evidence codes: IEA electronic annotation; ISS sequence or structural similarity

Genes annotated directly (2):
- CELSR1 (cadherin EGF LAG seven-pass G-type receptor 1): acts upstream of or within, ISS
- PAFAH1B1 (platelet activating factor acetylhydrolase 1b regulatory subunit 1): involved in, IEA

GO term: establishment of planar polarity of embryonic epithelium
Coordinated organization of groups of cells in the plane of an embryonic epithelium, such that they all orient to similar coordinates.
Identifier: GO:0042249
Parent terms: is a establishment of planar polarity
